Organism: Saccharomyces cerevisiae S288C
Source: Gene Ontology annotations
Aspect: biological process
Evidence codes: IDA direct assay; IMP mutant phenotype

Genes annotated directly (3):
- FOB1: involved in, IDA PMID:14645529
- SIR2 (NAD-dependent histone deacetylase SIR2): involved in, IMP PMID:15082529
- SIR3 (chromatin-silencing protein SIR3): involved in, IMP PMID:29795547

Further genes annotated to more specific terms (9):
- RAD9 (chromatin-binding protein RAD9)
- CSM3 (Csm3p)
- MSH3 (mismatch repair protein MSH3)
- CHD1 (chromatin-remodeling ATPase CHD1)
- MSH6 (mismatch repair ATPase MSH6)
- RIF1 (DNA-binding protein RIF1)
- MSH2 (mismatch repair ATPase MSH2)
- CDC16 (anaphase promoting complex subunit CDC16)
- TOF1 (Tof1p)

GO term: negative regulation of DNA replication
Any process that stops, prevents, or reduces the frequency, rate or extent of DNA replication.
Identifier: GO:0008156
Synonyms: down regulation of DNA replication; down-regulation of DNA replication; downregulation of DNA replication
Parent terms: is a regulation of DNA replication; is a negative regulation of DNA metabolic process
Regulates: negatively regulates DNA replication
Child terms with annotated genes: negative regulation of DNA-templated DNA replication (10)
